Organism: Mus musculus
Source: miEAA, NPInter mature

microRNAs (4):
- mmu-miR-182-5p
- mmu-miR-1968-5p
- mmu-miR-490-3p
- mmu-miR-495-3p

microRNA set: Ldlr
